GOMF_PEROXIREDOXIN_ACTIVITY
Mus musculus, MSigDB 2026.2.Mm, GO molecular function

peroxiredoxin activity

Exact source: GO:0051920

Members (9):
- Gpx5 (glutathione peroxidase 5)
- Park7 (Parkinson disease (autosomal recessive, early onset) 7)
- Prdx1 (peroxiredoxin 1)
- Prdx2 (peroxiredoxin 2)
- Prdx3 (peroxiredoxin 3)
- Prdx4 (peroxiredoxin 4)
- Prdx5 (peroxiredoxin 5)
- Prdx6 (peroxiredoxin 6)
- Prdx6b (peroxiredoxin 6B)
